# DCC mediated attractive signaling

Organism: Homo sapiens
Source: Harmonizome dataset Reactome Pathways 2024
Set type: pathway
Association: protein-pathway associations from curated pathways
Measurement: association by literature curation

Genes (14):
- ABLIM3 (actin binding LIM protein family member 3)
- SRC (SRC proto-oncogene, non-receptor tyrosine kinase)
- TRIO (trio Rho guanine nucleotide exchange factor)
- DOCK1 (dedicator of cytokinesis 1)
- PTK2 (protein tyrosine kinase 2)
- FYN (FYN proto-oncogene, Src family tyrosine kinase)
- ABLIM1 (actin binding LIM protein 1)
- NTN1 (netrin 1)
- DCC (DCC netrin 1 receptor)
- ABLIM2 (actin binding LIM protein family member 2)
- RAC1 (Rac family small GTPase 1)
- WASL (WASP like actin nucleation promoting factor)
- NCK1 (NCK adaptor protein 1)
- CDC42 (cell division cycle 42)

Link: https://reactome.org/PathwayBrowser/#/R-HSA-418885
